# StemCell_Davicioni06_389genes

Organism: Homo sapiens
Source: GeneSigDB
Tissue: Stem Cell
Study organism: Human
Platform: affy_U133A
Source paper: PMID 16849537, SuppTable31

Supplementary Table S3. Genes differentially expressed  between PAX-FKHR polyclones and vector controls

Genes (328):
FSCN3, TNS3, PALM2AKAP2, APOBEC3B, MGAT5, PRKAR2B, SNAI2, BCHE, ZFP36L2, SRSF6, CCND2, PAX5, GAS1, KCNH2, MAP3K9, OLFML3, POU4F1, FGF9, ARID5B, ITPKB, TMEFF1, ADAM10, FMR1, ADAMTS5, ID3,
COBL, MME, DDAH1, MOXD1, LARP1, ID2, SOCS2, PLAT, MORC4, DDA1, COL11A1, SPATS2L, PGF, ABAT, PCCA, TPBG, DKK1, OSTF1, MSTN, LRP5, CTSV, MSN, PDGFD, EXPH5, JAKMIP2,
TXNDC15, WDR7, GADD45A, JUN, CCN1, CCL2, PEA15, IL27RA, KLHL41, VWA5A, ASS1, LRRC17, RASL10A, TNFAIP3, NR3C1, KCNS3, WBP1L, PBK, ITM2B, TIMP1, LEPROT, ITPR1, TCF7L1, MARCHF3, NR2F2,
SH3BP5, FXYD5, C3orf52, HMGCR, GATA2, TRAM2, SATB1, FAM3C, MAFF, AP2S1, PDP1, PKIA, TPM4, KRT18, MMP16, TTN, VEGFC, SERTAD2, PPFIA4, SF3B5, M6PR, IL4R, KLF4, NUP93, NRP2,
ACTC1, SKP2, NCOA4, NRCAM, KCTD12, CHST11, TGIF1, LRPAP1, MICAL2, AKAP12, GAD1, GLRX, CDH4, GAS2, MSX2, REEP1, THBS1, MYL1, PCSK5, IGFBP3, MYH9, NTAN1, HES1, PRRX1, NEB,
CAV2, P3H2, ATP2B4, UGP2, ANK2, PHACTR2, FST, GATM, EDNRA, EPHA3, CCL4, BBX, MSL3, MYO18A, RGS2, ST3GAL5, ZNF395, ELK3, FGGY, FZD1, GREM2, MYOF, GAREM1, GPC3, TNNC2,
COL5A1, NNMT, NEBL, PELI1, ARL4C, EYA1, OTULINL, SCN3A, VAV3, RAB32, S100A10, FOXO1, MEG3, PLSCR1, CTSA, DUSP4, COL18A1, MYOG, TBC1D8, MAP1LC3B2, RHOBTB1, INHBA, DDIT4, YPEL5, DUSP1,
STATH, SDC4, LTBP1, LDOC1, FGFR4, MMD, SEPTIN6, STK32B, CARD10, E2F5, CD58, CLMN, FKBP10, THEMIS2, ADD1, HEG1, CREM, AACS, SC5D, ADAMTS1, DENND2A, PTPRE, ACKR3, DTX4, VSTM4,
SULF1, JAK1, MAP4K4, BMP5, ERG28, PSMD8, SOX11, TMX4, PHLDA1, ACAT2, DPY19L1, PRKCA, CSRP1, CARHSP1, TCF7L2, ADAM19, NEFM, PON2, NMRK1, CSNK1E, NFASC, TBC1D9, CTR9, DICER1, PDE4D,
ECM1, SERPINE2, SCN3B, DKK2, SPOCK2, ARRB1, SPRY4, LASP1, AC124309.1, PPP1R3D, MYCN, MARCKS, PLK2, ADORA1, HOXA11, PTPRU, FABP5P11, DCX, LOXL2, ARHGAP29, NELL1, EPB41L4B, RWDD3, WSB2, SMAD1,
S100A13, EMP1, RADX, RUBCNL, PCDH17, CREG1, GSDME, PCDH7, SUPT3H, NDRG1, KCNN3, MAP3K5, HEBP1, TRIB2, CAV1, HPCAL1, MYL11, ANK1, TGFB1I1, CIB1, GPM6B, AQP3, CYBRD1, MET, EDN3,
NID1, TMEM47, PLCB4, TCF4, IGFBP6, CD9, ST6GALNAC5, CUL3, SGK1, SPDL1, PLAU, CTSC, TSPAN8, GALNT10, MYOD1, DIPK1A, CAP1, YY1, LRRN3, INPP1, BMP4, TNIK, AUTS2, ABI1, FBN2,
FBXO16, ARHGAP15, PLXNC1, SDC2, MN1, PPP1R14B, GRK3, COL6A2, PXDN, ATP2A1, MED27, ALK, SPARCL1, CYRIA, PDGFC, ARHGEF6, TRIL, PTGS1, COL14A1, COQ8A, RHOB, IRS2, CADM1, MAP1LC3B, CAMK2N1,
CD44, CXCR4, HDAC5
